Chondrosarcoma
Homo sapiens, Orphanet rare diseases and associated genes

Chondrosarcoma is a malignant bone tumor arising from cartilaginous tissue, most frequently occuring at the ends of the femur and tibia, the proximal end of the humerus and the pelvis; and presenting with a palpable mass and progressive pain. Chondrosarcoma is usually slow growing at low histological grades and can be well managed by intralesional curettage or en-block wide resection.

Identifier: ORPHA:55880
Parent terms: is a Bone sarcoma

Associated genes (1):
- EXT1 (exostosin glycosyltransferase 1): candidate gene tested, (not yet assessed)
